autosomal dominant limb-girdle muscular dystrophy
Homo sapiens, Rat Genome Database disease ontology annotations

A limb-girdle muscular dystrophy that has material basis in autosomal dominant inheritance.

Identifier: DOID:0110273
Parent terms: is a autosomal dominant disease; is a limb-girdle muscular dystrophy
Child terms with annotated genes: rippling muscle disease 2 (1); autosomal dominant Emery-Dreifuss muscular dystrophy 2 (3); myofibrillar myopathy 3 (2); autosomal dominant limb-girdle muscular dystrophy type 2 (1); autosomal dominant limb-girdle muscular dystrophy type 1 (1); autosomal dominant limb-girdle muscular dystrophy type 3 (1); Autosomal Dominant Limb-Girdle Muscular Dystrophy Type 4 (1)
Evidence codes: IAGP association of genotype and phenotype

Genes annotated directly (1):
- DNAJB6 (DnaJ heat shock protein family (Hsp40) member B6): IAGP from ClinVar PMID:25741868

Further genes annotated to more specific terms (9):
- SYNE2 (spectrin repeat containing nuclear envelope protein 2)
- TMEM43 (transmembrane protein 43)
- FARS2 (phenylalanyl-tRNA synthetase 2, mitochondrial)
- MYOT (myotilin)
- CAPN3 (calpain 3)
- CAV3 (caveolin 3)
- TNPO3 (transportin 3)
- LMNA (lamin A/C)
- HNRNPDL (heterogeneous nuclear ribonucleoprotein D like)
